# Elevated CSF 4-hydroxybutyric acid concentration

Organism: Homo sapiens
Source: Human Phenotype Ontology gene annotations

Abnormally increased level of 4-hydroxybutyric acid in the cerebrospinal fluid (CSF).

Genes with this phenotype in their diseases (1):
- ALDH5A1 (aldehyde dehydrogenase 5 family member A1): succinic semialdehyde dehydrogenase deficiency (OMIM:271980)

Identifier: HP:0032532
Synonyms: Elevated CSF gamma-hydroxybutyric acid; Elevated CSF GHB levels
Parent terms: is a Abnormal CSF carboxylic acid concentration
